abnormality of midbrain morphology
Homo sapiens, Harmonizome dataset HPO Gene-Disease Associations

An abnormality of the midbrain, which has as its parts the tectum, cerebral peduncle, midbrain tegmentum and cerebral aqueduct. (Human Phenotype Ontology, HP_0002418)

Link: http://compbio.charite.de/hpoweb/showterm?id=HP:0002418
Set type: phenotype
Association: gene-phenotype associations by mapping disease genes to disease phenotypes
Measurement: association by data aggregation

Genes (19):
OFD1, TMEM216, ARL13B, AHI1, TMEM67, LRRK2, PRKN, KIF7, TMEM231, RPGRIP1L, C2CD3, TCTN3, CEP41, PDE6D, CC2D2A, INPP5E, CEP290, TMEM138, NPHP1
